Symbiodinium sp. clade D: curated Gene Ontology annotations
Source: UniProt-GOA
Evidence codes: IDA direct assay; ISS sequence or structural similarity

dimethylpropiothetin dethiomethylase activity (molecular function, GO:0047869)
- ALMA1 (Dimethylsulfoniopropionate lyase): enables, IDA PMID:26113722; enables, ISS
